# GDP-glucose biosynthesis

Organism: Mus musculus
Source: MouseCyc, ConsensusPathDB

Genes (7):
Pgm5, Pgm2l1, Gck, Pgm3, Pgm2, ENSMUSG00000116466, Pgm1
